NEURODEVELOPMENTAL DISORDER WITH LANGUAGE DELAY AND VARIABLE COGNITIVE ABNORMALITIES
Homo sapiens, Rat Genome Database disease ontology annotations

This disease is a phenotypically heterogeneous neurologic disorder. Affected individuals may show early motor delay, speech and language delay, impaired intellectual development, learning disabilities, and/or behavioral abnormalities, although the severity and manifestations vary widely. Repetitive behavior and sleep difficulties are commonly present.

Identifier: DOID:9008326
Synonyms: NEDLC
Parent terms: is a Neurodevelopmental Disorders; is a Language Development Disorders
Evidence codes: IAGP association of genotype and phenotype

Genes annotated directly (1):
- GABBR1 (gamma-aminobutyric acid type B receptor subunit 1): IAGP from ClinVar; IAGP from OMIM; IAGP from ClinVar PMID:25741868
